negative regulation of glomerular filtration (GO:0003105)
Mus musculus, miEAA, GO Annotations indirect mature

microRNAs (25):
mmu-miR-362-5p mmu-miR-466f-3p mmu-miR-466e-3p mmu-miR-466q mmu-miR-223-3p mmu-miR-144-3p mmu-miR-467g mmu-miR-3110-5p mmu-miR-1971 mmu-miR-376c-3p mmu-miR-5125 mmu-miR-466a-3p mmu-miR-672-3p mmu-miR-669c-3p mmu-miR-297b-3p mmu-miR-7212-3p mmu-miR-150-5p mmu-miR-466d-3p mmu-miR-5127 mmu-miR-16-1-3p mmu-miR-8118 mmu-miR-1981-5p mmu-miR-503-3p mmu-miR-1903 mmu-miR-467f
